Organism: Homo sapiens
Source: Harmonizome dataset WikiPathways Pathways 2024
Set type: pathway
Association: protein-pathway associations from curated pathways
Measurement: association by literature curation

Genes (120):
- AJUBA (ajuba LIM protein)
- AMOT (angiomotin)
- BUB1B-PAK6 (BUB1B-PAK6 readthrough)
- CCN2 (cellular communication network factor 2)
- CCND1 (cyclin D1)
- CD44 (CD44 molecule (IN blood group))
- CDH1 (cadherin 1)
- CDH10 (cadherin 10)
- CDH11 (cadherin 11)
- CDH12 (cadherin 12)
- CDH13 (cadherin 13)
- CDH15 (cadherin 15)
- CDH16 (cadherin 16)
- CDH17 (cadherin 17)
- CDH18 (cadherin 18)
- CDH19 (cadherin 19)
- CDH2 (cadherin 2)
- CDH20 (cadherin 20)
- CDH22 (cadherin 22)
- CDH24 (cadherin 24)
- CDH3 (cadherin 3)
- CDH4 (cadherin 4)
- CDH5 (cadherin 5)
- CDH6 (cadherin 6)
- CDH7 (cadherin 7)
- CDH8 (cadherin 8)
- CDH9 (cadherin 9)
- CSF1R (colony stimulating factor 1 receptor)
- CTNNA1 (catenin alpha 1)
- CTNNB1 (catenin beta 1)
- CUL4A (cullin 4A)
- CXCL10 (C-X-C motif chemokine ligand 10)
- DCAF1 (DDB1 and CUL4 associated factor 1)
- DDB1 (damage specific DNA binding protein 1)
- EGFR (epidermal growth factor receptor)
- EPHA2 (EPH receptor A2)
- FGFR1 (fibroblast growth factor receptor 1)
- FGFR2 (fibroblast growth factor receptor 2)
- FGFR3 (fibroblast growth factor receptor 3)
- FGFR4 (fibroblast growth factor receptor 4)
- FLT1 (fms related receptor tyrosine kinase 1)
- FLT3 (fms related receptor tyrosine kinase 3)
- FLT4 (fms related receptor tyrosine kinase 4)
- FOXM1 (forkhead box M1)
- HRAS (HRas proto-oncogene, GTPase)
- IGF1R (insulin like growth factor 1 receptor)
- INSR (insulin receptor)
- ITGA1 (integrin subunit alpha 1)
- ITGA10 (integrin subunit alpha 10)
- ITGA11 (integrin subunit alpha 11)
- ITGA2 (integrin subunit alpha 2)
- ITGA2B (integrin subunit alpha 2b)
- ITGA3 (integrin subunit alpha 3)
- ITGA4 (integrin subunit alpha 4)
- ITGA5 (integrin subunit alpha 5)
- ITGA6 (integrin subunit alpha 6)
- ITGA7 (integrin subunit alpha 7)
- ITGA8 (integrin subunit alpha 8)
- ITGA9 (integrin subunit alpha 9)
- ITGAD (integrin subunit alpha D)
- ITGAE (integrin subunit alpha E)
- ITGAL (integrin subunit alpha L)
- ITGAM (integrin subunit alpha M)
- ITGAV (integrin subunit alpha V)
- ITGAX (integrin subunit alpha X)
- ITGB1 (integrin subunit beta 1)
- ITGB2 (integrin subunit beta 2)
- ITGB3 (integrin subunit beta 3)
- ITGB4 (integrin subunit beta 4)
- ITGB5 (integrin subunit beta 5)
- ITGB6 (integrin subunit beta 6)
- ITGB7 (integrin subunit beta 7)
- ITGB8 (integrin subunit beta 8)
- KDR (kinase insert domain receptor)
- KIT (KIT proto-oncogene, receptor tyrosine kinase)
- KRAS (KRas proto-oncogene, GTPase)
- LATS1 (large tumor suppressor kinase 1)
- LATS2 (large tumor suppressor kinase 2)
- LIN28B (lin-28 RNA binding posttranscriptional regulator B)
- MET (MET proto-oncogene, receptor tyrosine kinase)
- MST1 (macrophage stimulating 1)
- MYC (MYC proto-oncogene, bHLH transcription factor)
- NF2 (NF2, moesin-ezrin-radixin like (MERLIN) tumor suppressor)
- NGFR (nerve growth factor receptor)
- NRAS (NRAS proto-oncogene, GTPase)
- NTRK1 (neurotrophic receptor tyrosine kinase 1)
- NTRK2 (neurotrophic receptor tyrosine kinase 2)
- PAK1 (p21 (RAC1) activated kinase 1)
- PAK2 (p21 (RAC1) activated kinase 2)
- PAK3 (p21 (RAC1) activated kinase 3)
- PAK4 (p21 (RAC1) activated kinase 4)
- PAK5 (p21 (RAC1) activated kinase 5)
- PAK6 (p21 (RAC1) activated kinase 6)
- PDGFRA (platelet derived growth factor receptor alpha)
- PDGFRB (platelet derived growth factor receptor beta)
- PLCB4 (phospholipase C beta 4)
- PPP1CA (protein phosphatase 1 catalytic subunit alpha)
- PPP1CB (protein phosphatase 1 catalytic subunit beta)
- PPP1CC (protein phosphatase 1 catalytic subunit gamma)
- PPP1R12A (protein phosphatase 1 regulatory subunit 12A)
- PPP1R14A (protein phosphatase 1 regulatory inhibitor subunit 14A)
- PRKACA (protein kinase cAMP-activated catalytic subunit alpha)
- PRKACB (protein kinase cAMP-activated catalytic subunit beta)
- PRKACG (protein kinase cAMP-activated catalytic subunit gamma)
- PRKAR1A (protein kinase cAMP-dependent type I regulatory subunit alpha)
- PRKAR1B (protein kinase cAMP-dependent type I regulatory subunit beta)
- PRKAR2A (protein kinase cAMP-dependent type II regulatory subunit alpha)
- PRKAR2B (protein kinase cAMP-dependent type II regulatory subunit beta)
- PTK2 (protein tyrosine kinase 2)
- RBX1 (ring-box 1)
- SAV1 (salvador family WW domain containing protein 1)
- STK3 (serine/threonine kinase 3)
- TEAD1 (TEA domain transcription factor 1)
- TEAD2 (TEA domain transcription factor 2)
- TEAD3 (TEA domain transcription factor 3)
- TEAD4 (TEA domain transcription factor 4)
- TEK (TEK receptor tyrosine kinase)
- VGLL4 (vestigial like family member 4)
- WWTR1 (WW domain containing transcription regulator 1)
- YAP1 (Yes1 associated transcriptional regulator)

Gene set: Hippo Merlin signaling dysregulation
Link: https://www.wikipathways.org/pathways/WP4541.html
